# extrinsic apoptotic signaling pathway (GO:0097191)

Organism: Homo sapiens
Source: miEAA, GO Annotations indirect mature

microRNAs (618):
hsa-let-7f-2-3p, hsa-miR-15b-5p, hsa-miR-5688, hsa-miR-548aa, hsa-let-7b-5p, hsa-miR-1271-5p, hsa-miR-375-3p, hsa-miR-6739-5p, hsa-miR-6083, hsa-miR-6744-5p, hsa-miR-491-5p, hsa-miR-5002-5p, hsa-miR-4758-5p, hsa-miR-3163, hsa-miR-3606-3p, hsa-miR-1910-5p, hsa-miR-26a-5p, hsa-miR-6504-3p, hsa-miR-1305, hsa-miR-548e-5p, hsa-miR-6499-3p, hsa-miR-1185-1-3p, hsa-miR-323a-3p, hsa-miR-4284, hsa-miR-4312,
hsa-miR-186-3p, hsa-let-7a-3p, hsa-miR-143-3p, hsa-miR-25-5p, hsa-miR-518d-3p, hsa-miR-3609, hsa-miR-675-3p, hsa-miR-4683, hsa-miR-548j-5p, hsa-miR-520d-5p, hsa-miR-4753-3p, hsa-miR-483-3p, hsa-miR-548au-5p, hsa-miR-8075, hsa-miR-197-3p, hsa-miR-766-3p, hsa-let-7f-5p, hsa-miR-34b-3p, hsa-miR-4478, hsa-miR-376c-3p, hsa-miR-7113-5p, hsa-miR-216a-5p, hsa-miR-15a-3p, hsa-miR-6872-3p, hsa-miR-765,
hsa-miR-30a-5p, hsa-miR-4724-5p, hsa-miR-33a-3p, hsa-miR-141-3p, hsa-miR-1298-5p, hsa-miR-378c, hsa-miR-200c-3p, hsa-let-7a-5p, hsa-miR-632, hsa-miR-6885-5p, hsa-miR-378e, hsa-miR-940, hsa-miR-1183, hsa-miR-520a-3p, hsa-miR-6880-5p, hsa-miR-4290, hsa-miR-1297, hsa-let-7c-3p, hsa-miR-6865-5p, hsa-miR-548as-3p, hsa-miR-1537-3p, hsa-miR-377-3p, hsa-miR-6747-3p, hsa-miR-302a-3p, hsa-miR-204-5p,
hsa-miR-4756-5p, hsa-miR-125a-5p, hsa-miR-581, hsa-miR-1915-3p, hsa-miR-410-3p, hsa-miR-9-5p, hsa-miR-342-3p, hsa-miR-6780a-5p, hsa-miR-4762-5p, hsa-miR-5692b, hsa-miR-574-5p, hsa-miR-4699-3p, hsa-miR-6880-3p, hsa-miR-1200, hsa-miR-129-5p, hsa-miR-4768-5p, hsa-miR-29c-3p, hsa-miR-548d-3p, hsa-miR-4779, hsa-miR-214-3p, hsa-miR-548ad-5p, hsa-miR-34a-5p, hsa-miR-548w, hsa-miR-5581-5p, hsa-miR-485-5p,
hsa-miR-520h, hsa-miR-548ao-5p, hsa-miR-4678, hsa-miR-200b-3p, hsa-miR-27a-3p, hsa-miR-452-5p, hsa-miR-23a-3p, hsa-miR-758-3p, hsa-miR-299-3p, hsa-miR-221-5p, hsa-miR-223-5p, hsa-miR-19a-3p, hsa-miR-501-5p, hsa-miR-1324, hsa-miR-23b-5p, hsa-miR-199a-5p, hsa-miR-3671, hsa-miR-6768-5p, hsa-miR-4479, hsa-miR-20a-5p, hsa-miR-329-5p, hsa-let-7g-5p, hsa-miR-5692c, hsa-miR-4793-5p, hsa-miR-421,
hsa-miR-6124, hsa-miR-515-5p, hsa-miR-3174, hsa-miR-1236-3p, hsa-miR-4530, hsa-miR-3065-3p, hsa-miR-331-3p, hsa-miR-192-5p, hsa-miR-129-1-3p, hsa-miR-6735-3p, hsa-miR-6840-3p, hsa-miR-3910, hsa-miR-193b-3p, hsa-miR-744-5p, hsa-miR-3167, hsa-miR-4738-3p, hsa-miR-640, hsa-miR-29b-3p, hsa-miR-548o-5p, hsa-miR-7160-5p, hsa-miR-7151-3p, hsa-miR-6821-3p, hsa-miR-4327, hsa-miR-302d-3p, hsa-miR-559,
hsa-miR-6876-5p, hsa-miR-19b-1-5p, hsa-miR-1260b, hsa-miR-155-5p, hsa-miR-5697, hsa-miR-3065-5p, hsa-miR-4726-3p, hsa-miR-769-5p, hsa-miR-16-5p, hsa-miR-548am-5p, hsa-miR-6888-3p, hsa-miR-1245b-3p, hsa-miR-627-3p, hsa-miR-6077, hsa-miR-3909, hsa-miR-124-3p, hsa-miR-6815-5p, hsa-miR-219a-1-3p, hsa-miR-1827, hsa-miR-1277-3p, hsa-miR-877-5p, hsa-miR-29a-3p, hsa-miR-548ah-3p, hsa-miR-548ae-5p, hsa-miR-128-3p,
hsa-miR-539-3p, hsa-miR-548c-3p, hsa-miR-520g-3p, hsa-miR-122-5p, hsa-miR-6824-5p, hsa-miR-424-5p, hsa-miR-202-3p, hsa-miR-4643, hsa-miR-6764-5p, hsa-miR-519d-5p, hsa-miR-548aq-3p, hsa-miR-6754-5p, hsa-miR-548ap-5p, hsa-miR-665, hsa-miR-486-3p, hsa-miR-25-3p, hsa-miR-1270, hsa-miR-4261, hsa-miR-6849-5p, hsa-miR-3663-3p, hsa-miR-942-5p, hsa-miR-5195-5p, hsa-miR-17-5p, hsa-miR-619-3p, hsa-miR-526b-3p,
hsa-miR-6833-3p, hsa-miR-10b-5p, hsa-miR-766-5p, hsa-miR-541-5p, hsa-miR-548am-3p, hsa-miR-6778-3p, hsa-miR-4653-5p, hsa-miR-1238-5p, hsa-miR-506-3p, hsa-miR-5590-3p, hsa-miR-331-5p, hsa-miR-378b, hsa-miR-4717-5p, hsa-miR-6867-5p, hsa-miR-190a-3p, hsa-miR-1184, hsa-miR-519d-3p, hsa-miR-18a-5p, hsa-miR-99b-3p, hsa-miR-133b, hsa-miR-3661, hsa-miR-532-5p, hsa-miR-498-5p, hsa-let-7d-5p, hsa-miR-548d-5p,
hsa-miR-31-3p, hsa-miR-548at-3p, hsa-miR-451a, hsa-miR-1-3p, hsa-miR-4422, hsa-miR-6790-3p, hsa-miR-6808-5p, hsa-miR-3978, hsa-miR-329-3p, hsa-miR-145-5p, hsa-miR-708-5p, hsa-miR-4704-3p, hsa-miR-513a-3p, hsa-miR-6746-5p, hsa-miR-1262, hsa-miR-6894-5p, hsa-miR-211-5p, hsa-miR-4745-5p, hsa-miR-4485-5p, hsa-miR-1304-3p, hsa-miR-21-3p, hsa-miR-3120-5p, hsa-miR-1255a, hsa-miR-4725-5p, hsa-miR-186-5p,
hsa-miR-4668-5p, hsa-miR-346, hsa-miR-4480, hsa-miR-548c-5p, hsa-miR-4722-3p, hsa-miR-337-3p, hsa-miR-5695, hsa-miR-548b-5p, hsa-miR-202-5p, hsa-miR-126-5p, hsa-miR-4709-5p, hsa-miR-548bb-3p, hsa-miR-6852-3p, hsa-miR-130b-5p, hsa-miR-4433b-5p, hsa-miR-4710, hsa-miR-181a-5p, hsa-miR-664a-3p, hsa-miR-620, hsa-miR-4324, hsa-miR-500b-5p, hsa-miR-6893-5p, hsa-miR-338-3p, hsa-miR-4715-3p, hsa-miR-18a-3p,
hsa-miR-363-3p, hsa-miR-509-3-5p, hsa-let-7c-5p, hsa-miR-4646-3p, hsa-miR-3662, hsa-miR-1292-3p, hsa-miR-6783-5p, hsa-miR-922, hsa-miR-148a-3p, hsa-miR-4728-3p, hsa-miR-5689, hsa-miR-5010-3p, hsa-miR-4680-5p, hsa-miR-6501-3p, hsa-miR-4452, hsa-miR-744-3p, hsa-miR-548j-3p, hsa-miR-548aj-3p, hsa-miR-8058, hsa-miR-5585-5p, hsa-miR-1228-3p, hsa-miR-802, hsa-miR-3690, hsa-miR-145-3p, hsa-miR-5582-3p,
hsa-miR-301a-5p, hsa-miR-216b-5p, hsa-miR-619-5p, hsa-miR-4458, hsa-miR-518f-3p, hsa-miR-4481, hsa-miR-4774-3p, hsa-miR-15a-5p, hsa-miR-618, hsa-miR-7852-3p, hsa-miR-4476, hsa-miR-6813-5p, hsa-miR-8485, hsa-miR-320a-3p, hsa-let-7f-1-3p, hsa-miR-4446-5p, hsa-miR-4739, hsa-miR-573, hsa-miR-10a-5p, hsa-miR-376a-3p, hsa-miR-298, hsa-miR-5197-5p, hsa-miR-7106-5p, hsa-miR-3714, hsa-miR-1321,
hsa-miR-214-5p, hsa-miR-590-5p, hsa-miR-144-3p, hsa-miR-153-3p, hsa-miR-302e, hsa-miR-3682-5p, hsa-miR-365a-3p, hsa-miR-548ay-3p, hsa-miR-148a-5p, hsa-miR-524-5p, hsa-miR-302c-3p, hsa-miR-651-3p, hsa-miR-3973, hsa-miR-106a-5p, hsa-miR-518a-3p, hsa-miR-548ah-5p, hsa-miR-548ax, hsa-miR-369-3p, hsa-miR-6771-5p, hsa-miR-6802-5p, hsa-miR-504-5p, hsa-miR-218-5p, hsa-miR-5682, hsa-miR-376b-3p, hsa-miR-4639-5p,
hsa-miR-24-3p, hsa-miR-3529-3p, hsa-miR-5692a, hsa-miR-4670-5p, hsa-miR-374b-5p, hsa-miR-29b-1-5p, hsa-miR-570-3p, hsa-miR-378a-5p, hsa-miR-425-5p, hsa-miR-4325, hsa-miR-106b-5p, hsa-miR-367-3p, hsa-miR-5009-5p, hsa-miR-4477a, hsa-miR-4701-3p, hsa-miR-200a-3p, hsa-miR-510-3p, hsa-miR-218-1-3p, hsa-miR-6890-3p, hsa-miR-4418, hsa-miR-2392, hsa-miR-4695-3p, hsa-miR-6501-5p, hsa-miR-544b, hsa-miR-182-5p,
hsa-miR-767-5p, hsa-miR-548ak, hsa-miR-656-3p, hsa-miR-3121-3p, hsa-miR-26b-5p, hsa-miR-150-5p, hsa-miR-5680, hsa-miR-548ap-3p, hsa-miR-4266, hsa-miR-6884-3p, hsa-miR-3929, hsa-miR-183-5p, hsa-miR-146a-5p, hsa-miR-448, hsa-miR-568, hsa-miR-371a-5p, hsa-miR-7154-3p, hsa-miR-340-5p, hsa-miR-6884-5p, hsa-miR-6516-5p, hsa-miR-2117, hsa-miR-653-5p, hsa-miR-26a-1-3p, hsa-miR-583, hsa-miR-34c-5p,
hsa-miR-6811-3p, hsa-miR-548aq-5p, hsa-miR-3919, hsa-miR-548z, hsa-miR-520c-3p, hsa-miR-4500, hsa-miR-548x-3p, hsa-miR-142-5p, hsa-miR-296-5p, hsa-miR-6807-5p, hsa-miR-4649-3p, hsa-miR-378a-3p, hsa-miR-4465, hsa-miR-98-5p, hsa-miR-548ae-3p, hsa-miR-7-2-3p, hsa-miR-92a-3p, hsa-miR-5683, hsa-miR-6503-5p, hsa-miR-631, hsa-miR-603, hsa-miR-193a-3p, hsa-miR-19b-3p, hsa-let-7i-5p, hsa-miR-195-5p,
hsa-miR-548a-5p, hsa-miR-4297, hsa-miR-3179, hsa-miR-497-5p, hsa-miR-615-3p, hsa-miR-203a-3p, hsa-miR-3190-3p, hsa-miR-210-3p, hsa-miR-5681a, hsa-miR-877-3p, hsa-miR-4680-3p, hsa-miR-1255b-5p, hsa-miR-3934-5p, hsa-miR-1185-2-3p, hsa-miR-29a-5p, hsa-miR-196b-5p, hsa-miR-92a-1-5p, hsa-miR-4736, hsa-miR-4438, hsa-miR-675-5p, hsa-miR-548i, hsa-miR-6832-3p, hsa-miR-548ar-5p, hsa-miR-4756-3p, hsa-miR-3191-5p,
hsa-miR-6881-3p, hsa-miR-383-3p, hsa-miR-1281, hsa-miR-335-3p, hsa-miR-373-3p, hsa-miR-125b-5p, hsa-miR-607, hsa-miR-518b, hsa-miR-6844, hsa-miR-146a-3p, hsa-miR-93-5p, hsa-miR-548ay-5p, hsa-miR-503-5p, hsa-miR-3064-3p, hsa-miR-137-3p, hsa-miR-23a-5p, hsa-miR-378i, hsa-miR-362-3p, hsa-miR-423-5p, hsa-miR-4789-5p, hsa-miR-5196-3p, hsa-miR-548bb-5p, hsa-miR-6727-3p, hsa-miR-1246, hsa-miR-345-3p,
hsa-miR-5000-5p, hsa-miR-548h-5p, hsa-miR-3611, hsa-miR-4524b-3p, hsa-miR-130a-3p, hsa-miR-3679-3p, hsa-miR-125a-3p, hsa-miR-1277-5p, hsa-miR-149-5p, hsa-miR-4682, hsa-miR-7-5p, hsa-miR-3942-3p, hsa-miR-9-3p, hsa-miR-3680-3p, hsa-miR-135b-5p, hsa-miR-520b-3p, hsa-miR-32-5p, hsa-miR-7855-5p, hsa-miR-373-5p, hsa-miR-7703, hsa-miR-330-5p, hsa-miR-4527, hsa-miR-3140-5p, hsa-miR-6514-3p, hsa-miR-3153,
hsa-miR-378f, hsa-miR-3202, hsa-miR-378d, hsa-let-7b-3p, hsa-miR-6736-5p, hsa-miR-302b-3p, hsa-miR-4330, hsa-miR-764, hsa-miR-6809-3p, hsa-miR-7849-3p, hsa-miR-509-5p, hsa-miR-548y, hsa-miR-4709-3p, hsa-miR-4796-3p, hsa-miR-7847-3p, hsa-miR-5004-5p, hsa-miR-135a-5p, hsa-miR-548t-3p, hsa-miR-876-5p, hsa-miR-495-3p, hsa-miR-4695-5p, hsa-miR-4768-3p, hsa-miR-455-3p, hsa-miR-6085, hsa-miR-519e-5p,
hsa-miR-3121-5p, hsa-miR-4653-3p, hsa-miR-4795-3p, hsa-miR-1295b-3p, hsa-miR-520e-3p, hsa-miR-1307-3p, hsa-miR-502-5p, hsa-miR-372-5p, hsa-miR-5011-5p, hsa-miR-485-3p, hsa-miR-374a-5p, hsa-miR-3921, hsa-miR-96-3p, hsa-miR-4288, hsa-miR-6733-5p, hsa-miR-153-5p, hsa-miR-484, hsa-miR-185-5p, hsa-miR-20b-5p, hsa-miR-378h, hsa-miR-6080, hsa-miR-4524a-3p, hsa-miR-663a, hsa-miR-362-5p, hsa-miR-6826-3p,
hsa-miR-96-5p, hsa-miR-4722-5p, hsa-miR-6871-3p, hsa-miR-224-5p, hsa-miR-130b-3p, hsa-miR-30c-2-3p, hsa-miR-630, hsa-miR-548h-3p, hsa-miR-409-5p, hsa-miR-328-5p, hsa-miR-574-3p, hsa-miR-335-5p, hsa-miR-409-3p, hsa-miR-3152-5p, hsa-let-7e-5p, hsa-miR-3941, hsa-miR-301b-5p, hsa-miR-365b-3p, hsa-miR-148b-3p, hsa-miR-6891-3p, hsa-miR-92a-2-5p, hsa-miR-493-5p, hsa-miR-3616-5p, hsa-miR-8068, hsa-miR-4270,
hsa-miR-6509-5p, hsa-miR-2052, hsa-miR-590-3p, hsa-miR-4638-5p, hsa-miR-520d-3p, hsa-miR-1276, hsa-miR-6741-3p, hsa-miR-633, hsa-miR-215-5p, hsa-miR-548as-5p, hsa-miR-616-5p, hsa-miR-4441, hsa-miR-548ac, hsa-miR-3133, hsa-miR-7156-3p, hsa-miR-429, hsa-miR-371b-5p, hsa-miR-548ab, hsa-miR-7-1-3p, hsa-miR-6072, hsa-miR-98-3p, hsa-miR-21-5p, hsa-miR-4311, hsa-miR-6787-3p, hsa-miR-324-3p,
hsa-miR-2276-3p, hsa-miR-4529-5p, hsa-miR-372-3p, hsa-miR-3619-3p, hsa-miR-3655, hsa-miR-654-3p, hsa-miR-6835-3p, hsa-miR-3681-5p, hsa-miR-92b-3p, hsa-miR-101-3p, hsa-miR-513c-3p, hsa-miR-5704, hsa-miR-6873-5p, hsa-miR-4252, hsa-miR-518c-3p, hsa-miR-422a, hsa-miR-187-3p, hsa-miR-8064
